GO term: cyclin/CDK positive transcription elongation factor complex
Species: Drosophila melanogaster
Database: Gene Ontology annotations
Description: A transcription elongation factor complex that facilitates the transition from abortive to productive elongation by phosphorylating the CTD domain of the large subunit of DNA-directed RNA polymerase II, holoenzyme. Contains a cyclin and a cyclin-dependent protein kinase catalytic subunit.
Identifier: GO:0008024
Parent terms: is a transcription elongation factor complex; is a nuclear cyclin-dependent protein kinase holoenzyme complex; is a carboxy-terminal domain protein kinase complex
Child terms with annotated genes: P-TEFb complex (2)
Aspect: cellular component
Evidence codes: IBA biological aspect of ancestor; IPI physical interaction; TAS traceable author statement

Genes annotated directly (4):
- Cdk12 (Cyclin-dependent kinase 12): part of, IBA
- CycT (Cyclin T): part of, TAS PMID:10766736; IPI PMID:9593731; IBA
- Cdk9 (Cyclin-dependent kinase 9): part of, TAS PMID:10766736; IPI PMID:9593731
- CycK (Cyclin K): part of, IBA
